# STK19 (winged helix repair factor 1)

Organism: Homo sapiens
Source: KEA3, PhosphoSitePlus 2021 library
Content: substrates from PhosphoSitePlus

Substrates (1):
NRAS
